acetylcholine biosynthetic process
Bos taurus, Gene Ontology annotations

The chemical reactions and pathways resulting in the formation of acetylcholine, the acetic acid ester of the organic base choline.

Identifier: GO:0008292
Synonyms: acetylcholine anabolism; acetylcholine biosynthesis; acetylcholine formation; acetylcholine synthesis
Parent terms: is a acetylcholine metabolic process; is a biosynthetic process
Aspect: biological process
Evidence codes: IEA electronic annotation; ISS sequence or structural similarity

Genes annotated directly (2):
- SLC44A4 (solute carrier family 44 member 4): involved in, ISS
- SLC5A7 (solute carrier family 5 member 7): involved in, IEA
